Organism: Gallus gallus
Source: miEAA, GO Annotations indirect mature

microRNAs (1):
- gga-miR-221-3p

microRNA set: collagen-containing extracellular matrix (GO:0062023)
